protein localization to paranode region of axon
Mus musculus, miEAA, miRPathDB GO Biological process mature

microRNAs (1):
mmu-miR-1a-3p
